BMS-986158
Homo sapiens, DGIdb

Targets (5):
- BRD2 (bromodomain containing 2): inhibitor; ChEMBL
- BRD3 (bromodomain containing 3): inhibitor; ChEMBL
- BRD4 (bromodomain containing 4): inhibitor; ChEMBL, GuideToPharmacology
- BRDT (bromodomain testis associated): inhibitor; ChEMBL
- DNER (delta/notch like EGF repeat containing): TTD
